# steroid 7-alpha-hydroxylase activity

Organism: Macaca mulatta
Source: Gene Ontology annotations
Aspect: molecular function
Evidence codes: IEA electronic annotation

Catalysis of the reaction: a steroid + AH2 + O2 = 7-alpha-hydroxysteroid + H2O.

Genes annotated directly (2):
- CYP39A1 (cytochrome P450 family 39 subfamily A member 1): enables, IEA
- CYP7B1 (cytochrome P450 family 7 subfamily B member 1): enables, IEA

Further genes annotated to more specific terms (1):
CYP7A1

Identifier: GO:0008387
Parent terms: is a steroid hydroxylase activity; is a oxidoreductase activity, acting on paired donors, with incorporation or reduction of molecular oxygen
Child terms with annotated genes: cholesterol 7-alpha-monooxygenase activity (1); 24S-hydroxycholesterol 7-alpha-hydroxylase activity (1); 25-hydroxycholesterol 7-alpha-hydroxylase activity (1)
